GO term: RITS complex assembly
Species: Candidozyma auris
Database: Gene Ontology annotations
Description: The aggregation, arrangement and bonding together of a set of components to form a RITS complex.
Identifier: GO:1904802
Synonyms: RITS complex formation
Parent terms: is a protein-RNA complex assembly
Aspect: biological process
Evidence codes: IEA electronic annotation

Genes annotated directly (1):
- B9J08_001349: acts upstream of or within, IEA
